MP_BOWED_ULNA
Mus musculus, MSigDB 2026.2.Mm, Mammalian Phenotype Ontology

increased curvature of the medial and larger of the two bones of the forearm

Exact source: MP:0004361

Members (13):
- Amer1 (APC membrane recruitment 1)
- Ccn2 (cellular communication network factor 2)
- Chkb (choline kinase beta)
- Evx2 (even-skipped homeobox 2)
- Fgfr3 (fibroblast growth factor receptor 3)
- Gli3 (GLI-Kruppel family member GLI3)
- Hoxd13 (homeobox D13)
- Ifitm5 (interferon induced transmembrane protein 5)
- Il6st (interleukin 6 signal transducer)
- Phospho1 (phosphatase, orphan 1)
- Sc5d (sterol-C5-desaturase)
- Smpd3 (sphingomyelin phosphodiesterase 3, neutral)
- Sox9 (SRY (sex determining region Y)-box 9)
